# Breast_Smid06_87genes_BoneMets

Organism: Homo sapiens
Source: GeneSigDB
Tissue: Breast
Study organism: Human
Platform: affy_U133A
Source paper: PMID 16636340, Table21

Table 2. Genes Involved in Bone Metastasis of Breast Cancer Genes indicated with an asterisk are higher expressed in bone; genes without a asterisk are lower expressed in bone.  ~Genes identified by the PAM analysis; the genes from this analysis that were not identified by SAM are appended after the SAM-identified

Genes (82):
AC110619.2, AGR2, AL928654.7, ALAD, ALCAM, ANXA9, ARHGDIA, BAG2, BCAS1, CCNO, CD24P4, CEACAM6, CLCA2, CLGN, COL2A1, COXFA4L2, CYP2B6, DNALI1, DUSP4, ELMO2, EN1, ENO1, EPHB3, FGFBP1, FGFR3,
FOXO3, HMGCS2, HPX, HTATSF1, HTR2B, IGHG1, IGHM, IGHV3-7, IGHV4-61, IMPA2, ITGA6, JMJD7, KCNG1, KIF5C, KLHL24, KLK5, KLK7, KLK9, KRT16, KRT6A, LRRC31, MALL, MAST4, MLPH, MSMB,
NAT1, NRTN, PDE4DIP, PIERCE1, RARRES1, REPS2, RND1, ROPN1B, SCGB2A2, SCUBE2, SERPINB5, SLC1A1, SLC2A8, SLC44A4, SNAI1, SOD2, SRRT, TFF1, TFF3, TFPI2, TIMP4, TMSB15A, TOM1L1, TOX3, TRAF3IP2,
TSPAN1, TTYH1, TUBB2B, UBE4B, UCHL1, USP34, WWTR1
